Organism: Xenopus tropicalis
Source: Gene Ontology annotations
Aspect: biological process
Evidence codes: IBA biological aspect of ancestor

Genes annotated directly (1):
- dffa (DNA fragmentation factor, 45kDa, alpha polypeptide): involved in, IBA

GO term: negative regulation of execution phase of apoptosis
Any process that stops, prevents or reduces the frequency, rate or extent of execution phase of apoptosis.
Identifier: GO:1900118
Synonyms: down regulation of execution phase of apoptosis; down-regulation of execution phase of apoptosis; downregulation of execution phase of apoptosis
Parent terms: is a negative regulation of apoptotic process; is a regulation of execution phase of apoptosis
Regulates: negatively regulates execution phase of apoptosis
